Organism: Mus musculus
Source: Alliance of Genome Resources curated wild-type expression (part 3 of 3)
Aspect: anatomical structure
Further genes annotated only to more specific terms: 5864

Genes expressed here, continued:
- Hmgcs1: (TS22, RNA in situ) PMID:14681479
- Slc35c1: (TS22, RNA in situ) PMID:14681479
- Hk2: (TS22, RNA in situ) PMID:14681479
- Slc27a1: (TS22, RNA in situ) PMID:14681479
- Rrm2 (ribonucleotide reductase M2): (TS22, RNA in situ) PMID:14681479
- Polr1c: (TS22, RNA in situ) PMID:14681479
- Nme6: (TS22, RNA in situ) PMID:14681479
- Bub1b: (TS22, RNA in situ) PMID:14681479
- Dlat: (TS22, RNA in situ) PMID:14681479
- Arid1a: (TS22, RNA in situ) PMID:14681479
- Ndufs7: (TS22, RNA in situ) PMID:14681479
- Acaa1a (acetyl-Coenzyme A acyltransferase 1A): (TS22, RNA in situ) PMID:14681479
- Dad1: (TS22, RNA in situ) PMID:14681479
- Gstm2: (TS22, RNA in situ) PMID:14681479
- Yars2: (TS22, RNA in situ) PMID:14681479
- Mtmr7: (TS22, RNA in situ) PMID:14681479
- Anxa11: (TS22, RNA in situ) PMID:14681479
- Pcyt2: (TS22, RNA in situ) PMID:14681479
- Iars1: (TS22, RNA in situ) PMID:14681479
- Fgf1: (TS22, RNA in situ) PMID:14681479
- Mapk1: (TS22, RNA in situ) PMID:14681479
- Anpep: (TS22, RNA in situ) PMID:14681479
- Tgm7: (TS22, RNA in situ) PMID:14681479
- Pde1a: (TS22, RNA in situ) PMID:14681479
- Gpd2: (TS22, RNA in situ) PMID:14681479
- Uqcrb: (TS22, RNA in situ) PMID:14681479
- Mecp2: (TS22, RNA in situ) PMID:14681479
- Per2: (TS22, RNA in situ) PMID:14681479
- Nfe2l2: (TS22, RNA in situ) PMID:14681479
- Cdk1: (TS22, RNA in situ) PMID:14681479
- Dnmt3b: (TS22, RNA in situ) PMID:14681479
- Cdo1: (TS22, RNA in situ) PMID:14681479
- Son: (TS22, RNA in situ) PMID:14681479
- Gsta4: (TS22, RNA in situ) PMID:14681479
- Kdm1b: (TS22, RNA in situ) PMID:14681479
- Ogt (O-linked N-acetylglucosamine (GlcNAc) transferase (UDP-N-acetylglucosamine:polypeptide-N-acetylglucosaminyl transferase)): (TS22, RNA in situ) PMID:14681479
- Fzd3: (TS22, RNA in situ) PMID:14681479
- Wnt7b: (TS22, RNA in situ) PMID:14681479
- Nkx2-4: (TS22, RNA in situ) PMID:14681479
- Mthfd1l: (TS22, RNA in situ) PMID:14681479
- B4galt6: (TS22, RNA in situ) PMID:14681479
- Arhgap5: (TS22, RNA in situ) PMID:14681479
- mt-Atp6: (TS22, RNA in situ) PMID:14681479
- Sdhc: (TS22, RNA in situ) PMID:14681479
- Psmc3: (TS22, RNA in situ) PMID:14681479
- Btf3: (TS22, RNA in situ) PMID:14681479
- Syt4: (TS22, RNA in situ) PMID:14681479
- Echs1: (TS22, RNA in situ) PMID:14681479
- Cmas (cytidine monophospho-N-acetylneuraminic acid synthetase): (TS22, RNA in situ) PMID:14681479
- Ldb3: (TS22, RNA in situ) PMID:14681479
- Epha3: (TS22, RNA in situ) PMID:14681479
- Gstt1: (TS22, RNA in situ) PMID:14681479
- Foxj2: (TS22, RNA in situ) PMID:14681479
- Srebf1: (TS22, RNA in situ) PMID:14681479
- L1cam: (TS22, RNA in situ) PMID:14681479
- Snw1 (SNW domain containing 1): (TS22, RNA in situ) PMID:14681479
- Rasip1: (TS23, RNA in situ) PMID:21267068
- Lhx6: (TS22, RNA in situ) PMID:14681479
- Nr2f6: (TS22, RNA in situ) PMID:14681479
- Ptges2: (TS22, RNA in situ) PMID:14681479
- Manf: (TS25, immunohistochemistry) PMID:18718866
- Stil: (TS22, RNA in situ) PMID:14681479
- Polr1a: (TS22, RNA in situ) PMID:14681479
- Ptprt: (TS22, RNA in situ) PMID:14681479
- Lamc1: (TS22, RNA in situ) PMID:14681479
- Adh1: (TS22, RNA in situ) PMID:14681479
- Ech1: (TS22, RNA in situ) PMID:14681479
- Cyp4f13: (TS22, RNA in situ) PMID:14681479
- Ptpru: (TS22, RNA in situ) PMID:14681479
- Amd2: (TS22, RNA in situ) PMID:14681479
- Gm20186: (TS22, RNA in situ) PMID:14681479
- Cdk14: (TS22, RNA in situ) PMID:14681479
- Tmem131l: (TS22, RNA in situ) PMID:14681479
- Elf2: (TS22, RNA in situ) PMID:14681479
- Dll1: (TS22, RNA in situ) PMID:14681479
- Aldh1a1: (TS22, RNA in situ) PMID:14681479
- Elf1: (TS22, RNA in situ) PMID:14681479
- Gstm7 (glutathione S-transferase, mu 7): (TS22, RNA in situ) PMID:14681479
- Plxnc1: (TS22, RNA in situ) PMID:14681479
- Pafah1b2: (TS22, RNA in situ) PMID:14681479
- Tmpo: (TS22, RNA in situ) PMID:14681479
- Gla: (TS22, RNA in situ) PMID:14681479
- Fah: (TS22, RNA in situ) PMID:14681479
- Entpd1: (TS22, RNA in situ) PMID:14681479
- Cyp11a1: (TS18, RNA in situ) PMID:8058073; (TS22, RNA in situ) PMID:14681479
- Smad1 (SMAD family member 1): (TS22, RNA in situ) PMID:14681479; (TS21, RNA in situ) PMID:9566949
- Dnajc16: (TS22, RNA in situ) PMID:14681479
- Cbx5: (TS22, RNA in situ) PMID:14681479
- Prkcz: (TS22, RNA in situ) PMID:14681479
- Trappc10: (TS22, RNA in situ) PMID:14681479
- Wt1: (TS22, RNA in situ) PMID:14681479
- Syt1: (TS22, RNA in situ) PMID:14681479
- Cdkn1a: (TS22, RNA in situ) PMID:14681479
- Atp6v0a1 (ATPase, H+ transporting, lysosomal V0 subunit A1): (TS22, RNA in situ) PMID:14681479
- Rpp25: (TS22, RNA in situ) PMID:14681479
- Dmrta2: (TS22, RNA in situ) PMID:14681479
- Chst2: (TS22, RNA in situ) PMID:14681479
- Aadac: (TS22, RNA in situ) PMID:14681479
- Arid1b: (TS22, RNA in situ) PMID:14681479
- Gjb2: (TS22, RNA in situ) PMID:14681479
- Smc4 (structural maintenance of chromosomes 4): (TS22, RNA in situ) PMID:14681479
- Foxa2: (TS21, RNA in situ) PMID:8187630; (TS22, RNA in situ) PMID:14681479; 3 more
- Tcf7l2: (TS22, RNA in situ) PMID:14681479
- Sv2a: (TS22, RNA in situ) PMID:14681479
- Igsf5: (TS22, RNA in situ) PMID:14681479
- Map3k2: (TS22, RNA in situ) PMID:14681479
- Adcy6 (adenylate cyclase 6): (TS22, RNA in situ) PMID:14681479
- Slc31a1: (TS22, RNA in situ) PMID:14681479
- Idh3g: (TS22, RNA in situ) PMID:14681479
- Nos1: (TS22, RNA in situ) PMID:14681479
- Cdk5r1: (TS22, RNA in situ) PMID:14681479
- Idh3a: (TS22, RNA in situ) PMID:14681479
- Echdc2: (TS22, RNA in situ) PMID:14681479
- Cant1: (TS22, RNA in situ) PMID:14681479
- Txnrd1: (TS22, RNA in situ) PMID:14681479
- mt-Co3: (TS22, RNA in situ) PMID:14681479
- Tub: (TS21, RNA in situ) PMID:9700199
- Akr1c6: (TS22, RNA in situ) PMID:14681479; (TS23, RNA in situ) PMID:21267068
- AI606473: (TS22, RNA in situ) PMID:14681479
- Gck: (TS22, RNA in situ) PMID:14681479
- Dtymk: (TS22, RNA in situ) PMID:14681479
- Pds5a: (TS22, RNA in situ) PMID:14681479
- Slc4a8: (TS22, RNA in situ) PMID:14681479
- Tle1: (TS22, RNA in situ) PMID:14681479
- Aldoa: (TS22, RNA in situ) PMID:14681479
- Birc5: (TS22, RNA in situ) PMID:14681479
- Igf2r: (TS23, RNA in situ) PMID:21267068
- Aldh3a2: (TS22, RNA in situ) PMID:14681479
- Otx1: (TS22, RNA in situ) PMID:14681479
- Alg10: (TS22, RNA in situ) PMID:14681479
- G3bp1: (TS22, RNA in situ) PMID:14681479
- Hoxb8 (homeobox B8): (TS20, RNA in situ) PMID:8096483
- Dusp14: (TS22, RNA in situ) PMID:14681479
- Pigv: (TS22, RNA in situ) PMID:14681479
- Kcne2: (TS22, RNA in situ) PMID:14681479
- Cdca7: (TS22, RNA in situ) PMID:14681479
- Akap8 (A kinase anchor protein 8): (TS22, RNA in situ) PMID:14681479
- Atp5mc2: (TS22, RNA in situ) PMID:14681479
- Cnn3: (TS23, RNA in situ) PMID:21267068
- Prim2: (TS22, RNA in situ) PMID:14681479
- Gmds: (TS22, RNA in situ) PMID:14681479
- Slc35h1: (TS22, RNA in situ) PMID:14681479
- Prkn: (TS22, RNA in situ) PMID:14681479
- Pimreg: (TS23, RNA in situ) PMID:21267068
- Acsl4: (TS22, RNA in situ) PMID:14681479
- Setd5: (TS22, RNA in situ) PMID:14681479
- Col3a1: (TS23, RNA in situ) PMID:21267068
- Fyn: (TS22, RNA in situ) PMID:14681479
- Trip13 (thyroid hormone receptor interactor 13): (TS22, RNA in situ) PMID:14681479
- Twf2: (TS22, RNA in situ) PMID:14681479
- Mthfsl: (TS22, RNA in situ) PMID:14681479
- Uqcrc2: (TS22, RNA in situ) PMID:14681479
- Cnot1: (TS22, RNA in situ) PMID:14681479
- Slc39a1: (TS22, RNA in situ) PMID:14681479
- Aff4: (TS22, RNA in situ) PMID:14681479
- Tenm2: (TS22, RNA in situ) PMID:14681479
- Hprt1 (hypoxanthine phosphoribosyltransferase 1): (TS22, RNA in situ) PMID:14681479
- Pdhb: (TS22, RNA in situ) PMID:14681479
- Cdh20 (cadherin 20): (TS22, RNA in situ) PMID:14681479
- Uchl1: (TS22, RNA in situ) PMID:14681479
- Col4a1: (TS22, RNA in situ) PMID:14681479
- Gucy1b1: (TS22, RNA in situ) PMID:14681479
- Ghitm: (TS22, RNA in situ) PMID:14681479
- Prkag2: (TS22, RNA in situ) PMID:14681479
- Xpo1: (TS22, RNA in situ) PMID:14681479
- Map2k3: (TS22, RNA in situ) PMID:14681479
- Iigp1: (TS22, RNA in situ) PMID:14681479
- Hao2: (TS22, RNA in situ) PMID:14681479
- Pcdh17: (TS22, RNA in situ) PMID:14681479
- Cyp26b1: (TS22, RNA in situ) PMID:14681479
- Crls1: (TS22, RNA in situ) PMID:14681479
- Maged1 (MAGE family member D1): (TS23, RNA in situ) PMID:21267068
- St8sia2: (TS20, RNA in situ) PMID:9499389
- Pbx3: (TS21, RNA in situ) PMID:16434237
- Galnt1: (TS22, RNA in situ) PMID:14681479
- Abcg4: (TS22, RNA in situ) PMID:14681479
- Prodh2: (TS22, RNA in situ) PMID:14681479
- Tmeff1: (TS22, RNA in situ) PMID:14681479
- Amy1: (TS22, RNA in situ) PMID:14681479
- Ip6k2: (TS22, RNA in situ) PMID:14681479
- Ctnna1: (TS22, RNA in situ) PMID:14681479
- Tgfb1: (TS21, immunohistochemistry) PMID:1955457
- Tm7sf2: (TS22, RNA in situ) PMID:14681479
- Rec8: (TS22, RNA in situ) PMID:14681479
- Slc7a4 (solute carrier family 7 (cationic amino acid transporter, y+ system), member 4): (TS22, RNA in situ) PMID:14681479
- Kif11: (TS22, RNA in situ) PMID:14681479
- 9130024F11Rik: (TS22, RNA in situ) PMID:14681479
- Vars2: (TS22, RNA in situ) PMID:14681479
- Cyp11b2: (TS22, RNA in situ) PMID:14681479
- Myh10: (TS23, RNA in situ) PMID:21267068
- Nf2: (TS22, RNA in situ) PMID:14681479
- Hoxd8: (TS22, RNA in situ) PMID:14681479
- Thra: (TS22, RNA in situ) PMID:14681479
- Mthfs: (TS22, RNA in situ) PMID:14681479
- Lpcat3: (TS22, RNA in situ) PMID:14681479
- Igf1: (TS22, RNA in situ) PMID:14681479
- Pde1c: (TS22, RNA in situ) PMID:14681479
- Abcb8: (TS22, RNA in situ) PMID:14681479
- Pde3b: (TS22, RNA in situ) PMID:14681479
- Snhg8: (TS22, RNA in situ) PMID:14681479
- Mapk6: (TS22, RNA in situ) PMID:14681479
- Tomm70a: (TS22, RNA in situ) PMID:14681479
- Gsto1: (TS22, RNA in situ) PMID:14681479
- Bmpr1b: (TS23, RNA in situ) PMID:7750489
- Itga3: (TS22, RNA in situ) PMID:14681479
- Cox4i2: (TS22, RNA in situ) PMID:14681479
- Flot1: (TS22, RNA in situ) PMID:14681479
- Acsl5: (TS22, RNA in situ) PMID:14681479
- Dusp1: (TS22, RNA in situ) PMID:14681479
- Enpp2: (TS22, RNA in situ) PMID:14681479
- Cyp17a1 (cytochrome P450, family 17, subfamily a, polypeptide 1): (TS22, RNA in situ) PMID:14681479
- Atrx: (TS22, RNA in situ) PMID:14681479
- Slit2: (TS22, RNA in situ) PMID:14681479
- Acad8: (TS22, RNA in situ) PMID:14681479
- Hars1: (TS22, RNA in situ) PMID:14681479
- Mc4r (melanocortin 4 receptor): (TS22, RNA in situ) PMID:14681479
- Nr5a1: (TS18, RNA in situ) PMID:8058073; (TS22, RNA in situ) PMID:14681479; 2 more
- Gas1: (TS19, RNA in situ) PMID:11356029; (TS22, RNA in situ) PMID:14681479
- Crat: (TS22, RNA in situ) PMID:14681479
- Gstp2: (TS22, RNA in situ) PMID:14681479
- Rnf128: (TS22, RNA in situ) PMID:14681479
- Akr1b1: (TS22, RNA in situ) PMID:14681479
- Prdx1 (peroxiredoxin 1): (TS22, RNA in situ) PMID:14681479
- Cyp3a11: (TS22, RNA in situ) PMID:14681479
- Acox1 (acyl-Coenzyme A oxidase 1, palmitoyl): (TS22, RNA in situ) PMID:14681479
- Gls: (TS22, RNA in situ) PMID:14681479
- Dmrt3: (TS22, RNA in situ) PMID:14681479
- Acot7: (TS22, RNA in situ) PMID:14681479
- Fgfr1: (TS22, RNA in situ) PMID:14681479
- Gstm5: (TS22, RNA in situ) PMID:14681479
- Auts2: (TS22, RNA in situ) PMID:14681479
- Ndufs5: (TS22, RNA in situ) PMID:14681479
- Csnk2a1: (TS22, RNA in situ) PMID:14681479
- Ifit1: (TS22, RNA in situ) PMID:14681479
- Mgp: (TS22, RNA in situ) PMID:14681479
- Nfia: (TS22, RNA in situ) PMID:14681479
- Enc1: (TS22, RNA in situ) PMID:14681479
- Ifi211: (TS22, RNA in situ) PMID:14681479
- Sod1: (TS22, immunohistochemistry) PMID:18716442; (TS21, immunohistochemistry) PMID:18716442; 1 more
- Gsta3: (TS22, RNA in situ) PMID:14681479
- Ntf3: (TS22, RNA in situ) PMID:14681479
- Calm1: (TS22, RNA in situ) PMID:14681479
- Prc1: (TS22, RNA in situ) PMID:14681479
- Meis2: (TS22, RNA in situ) PMID:14681479
- Aldh1b1: (TS22, RNA in situ) PMID:14681479
- Suv39h1: (TS22, RNA in situ) PMID:14681479
- Patz1: (TS22, RNA in situ) PMID:14681479
- Uqcrc1: (TS22, RNA in situ) PMID:14681479
- Agk: (TS22, RNA in situ) PMID:14681479
- Aff3: (TS22, RNA in situ) PMID:14681479
- Uck2: (TS22, RNA in situ) PMID:14681479
- Ndrg2: (TS22, RNA in situ) PMID:14681479
- Ryk: (TS22, RNA in situ) PMID:14681479
- Erh: (TS22, RNA in situ) PMID:14681479
- Pold3: (TS22, RNA in situ) PMID:14681479
- Cdk2: (TS22, RNA in situ) PMID:14681479
- Sfrp1: (TS22, RNA in situ) PMID:14681479; (TS21, RNA in situ) PMID:9739103
- Pcyt1b: (TS22, RNA in situ) PMID:14681479
- Itpa: (TS22, RNA in situ) PMID:14681479
- Gmppb: (TS22, RNA in situ) PMID:14681479
- Acadvl: (TS22, RNA in situ) PMID:14681479
- Bmi1: (TS22, RNA in situ) PMID:14681479
- Atp5po (ATP synthase peripheral stalk subunit OSCP): (TS22, RNA in situ) PMID:14681479
- Mansc1: (TS22, RNA in situ) PMID:14681479
- Got1: (TS22, RNA in situ) PMID:14681479
- Pdk3: (TS22, RNA in situ) PMID:14681479
- Tmem176b: (TS22, RNA in situ) PMID:14681479
- Farsb: (TS22, RNA in situ) PMID:14681479
- Ephx2: (TS22, RNA in situ) PMID:14681479
- Pla2g12a (phospholipase A2, group XIIA): (TS22, RNA in situ) PMID:14681479
- Cbx1: (TS22, RNA in situ) PMID:14681479
- Dtd1: (TS22, RNA in situ) PMID:14681479
- Syt13: (TS22, RNA in situ) PMID:14681479
- Chrna4 (cholinergic receptor, nicotinic, alpha polypeptide 4): (TS22, RNA in situ) PMID:14681479
- Polr2i: (TS22, RNA in situ) PMID:14681479
- Taldo1: (TS22, RNA in situ) PMID:14681479
- Map4k3: (TS22, RNA in situ) PMID:14681479
- Neurog2: (TS22, RNA in situ) PMID:14681479
- Plod2: (TS22, RNA in situ) PMID:14681479
- Rrm2b: (TS22, RNA in situ) PMID:14681479
- Gadd45g: (TS22, RNA in situ) PMID:14681479
- Nme2: (TS22, RNA in situ) PMID:14681479
- Ugt2b34: (TS22, RNA in situ) PMID:14681479
- Pitx2: (TS22, RNA in situ) PMID:14681479
- Hsd11b2: (TS22, RNA in situ) PMID:14681479
- Srgap3: (TS22, RNA in situ) PMID:14681479
- Gnpnat1: (TS22, RNA in situ) PMID:14681479
- Gata3 (GATA binding protein 3): (TS22, RNA in situ) PMID:14681479
- Papss1 (3'-phosphoadenosine 5'-phosphosulfate synthase 1): (TS22, RNA in situ) PMID:14681479
- Calb1: (TS22, RNA in situ) PMID:14681479
- Pde6d: (TS22, RNA in situ) PMID:14681479
- Wnk1: (TS22, RNA in situ) PMID:14681479
- Rax: (TS22, RNA in situ) PMID:14681479
- Ahcyl2: (TS22, RNA in situ) PMID:14681479
- Cux1: (TS22, RNA in situ) PMID:14681479
- Fgf10: (TS22, RNA in situ) PMID:16123981; (TS22, RNA in situ) PMID:14681479
- Fzd7: (TS22, RNA in situ) PMID:14681479
- Adam8 (a disintegrin and metallopeptidase domain 8): (TS22, RNA in situ) PMID:15580619
- Grb10: (TS23, RNA in situ) PMID:21267068
- Parvb: (TS22, RNA in situ) PMID:14681479
- Ephb6: (TS22, RNA in situ) PMID:14681479
- Ugp2: (TS22, RNA in situ) PMID:14681479
- Coq7 (demethyl-Q 7): (TS22, RNA in situ) PMID:14681479
- Cox7a2l: (TS22, RNA in situ) PMID:14681479
- Papss2: (TS22, RNA in situ) PMID:14681479
- St6gal1: (TS22, RNA in situ) PMID:14681479
- Nme7: (TS22, RNA in situ) PMID:14681479
- Mtap: (TS22, RNA in situ) PMID:14681479
- Pklr: (TS22, RNA in situ) PMID:14681479
- Pde4dip: (TS22, RNA in situ) PMID:14681479
- Apba2: (TS22, RNA in situ) PMID:14681479
- Ehmt1: (TS22, RNA in situ) PMID:14681479
- Cnot6: (TS22, RNA in situ) PMID:14681479
- Bcat2: (TS22, RNA in situ) PMID:14681479
- Dpf2: (TS22, RNA in situ) PMID:14681479
- Ndufa2: (TS22, RNA in situ) PMID:14681479
- Rnf11: (TS22, RNA in situ) PMID:14681479
- Pla2g10: (TS22, RNA in situ) PMID:14681479
- Aars1: (TS22, RNA in situ) PMID:14681479
- Tkt: (TS22, RNA in situ) PMID:14681479
- Mgat4a: (TS22, RNA in situ) PMID:14681479
- Extl3: (TS22, RNA in situ) PMID:14681479
- Atp5pf: (TS22, RNA in situ) PMID:14681479
- Abca12: (TS22, RNA in situ) PMID:14681479
- Sema7a: (TS22, RNA in situ) PMID:14681479
- Mlycd: (TS22, RNA in situ) PMID:14681479
- Hes3: (TS22, RNA in situ) PMID:14681479
- Plcb3: (TS22, RNA in situ) PMID:14681479
- Erg: (TS22, RNA in situ) PMID:14681479
- Plxnb2: (TS22, RNA in situ) PMID:14681479
- Ndufb3: (TS22, RNA in situ) PMID:14681479
- Adcy1: (TS22, RNA in situ) PMID:14681479
- Kifc2: (TS22, RNA in situ) PMID:14681479
- Skida1: (TS23, RNA in situ) PMID:21267068
- Pcdhg: (TS22, RNA in situ) PMID:14681479
- Pde3a: (TS22, RNA in situ) PMID:14681479
- Gpx3: (TS22, RNA in situ) PMID:14681479
- Elovl6: (TS22, RNA in situ) PMID:14681479
- Gusb: (TS22, RNA in situ) PMID:14681479
- Plpp3: (TS22, RNA in situ) PMID:14681479
- Ntan1: (TS22, RNA in situ) PMID:14681479
- Tecr: (TS22, RNA in situ) PMID:14681479
- Polr2j: (TS22, RNA in situ) PMID:14681479
- Gart: (TS22, RNA in situ) PMID:14681479
- Tspo: (TS22, RNA in situ) PMID:14681479
- Cbr1: (TS22, RNA in situ) PMID:14681479
- Mupc: (TS22, RNA in situ) PMID:14681479
- Acss1: (TS22, RNA in situ) PMID:14681479
- Nfs1: (TS22, RNA in situ) PMID:14681479
- Tsnax: (TS23, RNA in situ) PMID:21267068
- Entpd6: (TS22, RNA in situ) PMID:14681479
- Wars1: (TS22, RNA in situ) PMID:14681479
- Vars1: (TS22, RNA in situ) PMID:14681479
- Sox9: (TS22, RNA in situ) PMID:14681479
- Nudt5: (TS22, RNA in situ) PMID:14681479
- Soat1: (TS22, RNA in situ) PMID:14681479
- Tgfb2: (TS21, immunohistochemistry) PMID:1955457
- Foxa3 (forkhead box A3): (TS17, RNA in situ) PMID:8187630; (TS19, RNA in situ) PMID:8187630; 2 more
- Col18a1 (collagen, type XVIII, alpha 1): (TS22, RNA in situ) PMID:14681479
- Plcg1: (TS22, RNA in situ) PMID:14681479
- Map3k12: (TS22, RNA in situ) PMID:14681479
- Pde4a: (TS22, RNA in situ) PMID:14681479
- Pgk1: (TS22, RNA in situ) PMID:14681479
- Chaf1b: (TS22, RNA in situ) PMID:14681479
- Ppa1: (TS22, RNA in situ) PMID:14681479
- Foxl1: (TS22, RNA in situ) PMID:14681479
- Th: (TS22, RNA in situ) PMID:14681479; (TS21, immunohistochemistry) PMID:9362461
- Hmbs (hydroxymethylbilane synthase): (TS22, RNA in situ) PMID:14681479
- Dlx6: (TS22, RNA in situ) PMID:14681479
- Ifi205 (interferon activated gene 205): (TS22, RNA in situ) PMID:14681479
- Pold4: (TS22, RNA in situ) PMID:14681479
- Gpc3: (TS23, RNA in situ) PMID:21267068
- Ddx3x: (TS22, RNA in situ) PMID:14681479
- Ca2: (TS22, RNA in situ) PMID:14681479
- Hepacam: (TS22, RNA in situ) PMID:14681479
- Plcl2: (TS22, RNA in situ) PMID:14681479
- Itga6: (TS20, RNA in situ) PMID:8573717
- Synj1: (TS22, RNA in situ) PMID:14681479
- Uqcrfs1: (TS22, RNA in situ) PMID:14681479
- Nfix (nuclear factor I/X): (TS22, RNA in situ) PMID:14681479
- Uqcr10: (TS22, RNA in situ) PMID:14681479
- Hs6st1: (TS22, RNA in situ) PMID:14681479
- Wapl: (TS22, RNA in situ) PMID:14681479
- Slc18a2: (TS22, RNA in situ) PMID:14681479
- Ncoa6: (TS22, RNA in situ) PMID:14681479
- Lgals1: (TS23, RNA in situ) PMID:21267068
- Arf3: (TS22, RNA in situ) PMID:14681479
- Slc26a7: (TS22, RNA in situ) PMID:14681479
- Slc19a1: (TS22, RNA in situ) PMID:14681479
- Pfkfb4: (TS22, RNA in situ) PMID:14681479
- Gsta2: (TS22, RNA in situ) PMID:14681479
- Kitl: (TS22, RNA in situ) PMID:14681479
- Apbb1: (TS22, RNA in situ) PMID:14681479
- Hsd17b10: (TS22, RNA in situ) PMID:14681479
- Phactr2: (TS23, RNA in situ) PMID:21267068
- Pla2g5: (TS22, RNA in situ) PMID:14681479
- Cel: (TS22, RNA in situ) PMID:14681479
- Trit1: (TS22, RNA in situ) PMID:14681479
- Sat1: (TS22, RNA in situ) PMID:14681479
- Arnt2: (TS21, RNA in situ) PMID:12502753
- Iars2: (TS22, RNA in situ) PMID:14681479
- Fzd2: (TS22, RNA in situ) PMID:14681479
- Smpd1: (TS22, RNA in situ) PMID:14681479
- Pnp (purine-nucleoside phosphorylase): (TS22, RNA in situ) PMID:14681479
- Smc2: (TS22, RNA in situ) PMID:14681479
- Grik1: (TS22, RNA in situ) PMID:14681479
- Dhrs3: (TS22, RNA in situ) PMID:14681479
- Qtrt1: (TS22, RNA in situ) PMID:14681479
- Atm: (TS22, RNA in situ) PMID:14681479
- Bmpr1a: (TS20, RNA in situ) PMID:7750489; (TS23, RNA in situ) PMID:7750489; 1 more
- Acsl3 (acyl-CoA synthetase long-chain family member 3): (TS22, RNA in situ) PMID:14681479
- Dnmt1: (TS22, RNA in situ) PMID:14681479
- Gda: (TS22, RNA in situ) PMID:14681479
- Lsamp: (TS22, RNA in situ) PMID:14681479
- Ctdsp2: (TS23, RNA in situ) PMID:21267068
- Galk1 (galactokinase 1): (TS22, RNA in situ) PMID:14681479
- Plpp1: (TS22, RNA in situ) PMID:14681479
- Rnaset2a: (TS22, RNA in situ) PMID:14681479
- Hk1: (TS22, RNA in situ) PMID:14681479
- Cyp11b1: (TS22, RNA in situ) PMID:14681479
- Ptbp2: (TS22, RNA in situ) PMID:14681479
- Lef1: (TS22, RNA in situ) PMID:14681479
- Spcs1 (signal peptidase complex subunit 1 homolog (S. cerevisiae)): (TS22, RNA in situ) PMID:14681479
- Ap2b1: (TS22, RNA in situ) PMID:14681479
- Vim: (TS22, RNA in situ) PMID:14681479
- Hyal3: (TS22, RNA in situ) PMID:14681479
- Pigf: (TS22, RNA in situ) PMID:14681479
- Ano1: (TS22, RNA in situ) PMID:14681479
- Esr1: (TS22, RNA in situ) PMID:14681479
- Tbx22: (TS25, RNA in situ) PMID:12374769
- Ywhae: (TS22, RNA in situ) PMID:14681479
- Ca15: (TS22, RNA in situ) PMID:14681479
- Kpna4: (TS22, RNA in situ) PMID:14681479
- Adm (adrenomedullin): (TS20, immunohistochemistry) PMID:9724050
- Igf2: (TS22, RNA in situ) PMID:14681479
- Tbata: (TS22, RT-PCR) PMID:11196687; (TS20, RT-PCR) PMID:11196687
- Itsn1: (TS22, RNA in situ) PMID:14681479
- Cdh3: (TS22, RNA in situ) PMID:14681479
- Maoa: (TS22, RNA in situ) PMID:14681479
- Pmel (premelanosome protein): (TS22, RNA in situ) PMID:14681479
- Cdh1: (TS22, RNA in situ) PMID:14681479
- Fzd4: (TS22, RNA in situ) PMID:14681479
- Atp5mc3: (TS22, RNA in situ) PMID:14681479
- Ndufa13: (TS22, RNA in situ) PMID:14681479
- Dlx2: (TS22, RNA in situ) PMID:14681479
- Aff1: (TS22, RNA in situ) PMID:14681479
- Homer1: (TS22, RNA in situ) PMID:14681479
- Pcp4 (Purkinje cell protein 4): (TS22, RNA in situ) PMID:14681479
- Sertad4b: (TS22, RNA in situ) PMID:14681479
- Penk: (TS22, RNA in situ) PMID:14681479
- Dpm1: (TS22, RNA in situ) PMID:14681479
- Ahcyl1: (TS22, RNA in situ) PMID:14681479
- Nit1: (TS21, immunohistochemistry) PMID:16864578
- Hap1: (TS22, RNA in situ) PMID:14681479
- Pcdha: (TS22, RNA in situ) PMID:14681479
- Pkia: (TS22, RNA in situ) PMID:14681479
- Sdhd (succinate dehydrogenase complex, subunit D, integral membrane protein): (TS22, RNA in situ) PMID:14681479
- Ndufa7: (TS22, RNA in situ) PMID:14681479
- Ca14: (TS22, RNA in situ) PMID:14681479
- Akr1a1: (TS22, RNA in situ) PMID:14681479
- Rars2: (TS22, RNA in situ) PMID:14681479
- Rbm4: (TS22, RNA in situ) PMID:14681479
- Hoxd10: (TS22, RNA in situ) PMID:14681479
- Prim1 (DNA primase, p49 subunit): (TS22, RNA in situ) PMID:14681479
- Dnmt3l: (TS22, RNA in situ) PMID:14681479
- Prdx6b (peroxiredoxin 6B): (TS22, RNA in situ) PMID:14681479
- Tsc22d1: (TS22, RNA in situ) PMID:14681479
- Zfp516: (TS22, RNA in situ) PMID:14681479
- Syt6: (TS22, RNA in situ) PMID:14681479
- Adcy2: (TS22, RNA in situ) PMID:14681479
- Fgf12: (TS22, RNA in situ) PMID:14681479
- Map2k6: (TS22, RNA in situ) PMID:14681479
- Ncor1: (TS22, RNA in situ) PMID:14681479
- Thrsp: (TS22, RNA in situ) PMID:14681479
- Bdp1: (TS22, RNA in situ) PMID:14681479
- Hsd17b7: (TS22, RNA in situ) PMID:14681479
- Chst13: (TS22, RNA in situ) PMID:14681479
- Pde2a: (TS22, RNA in situ) PMID:14681479
- Ndn (necdin, MAGE family member): (TS22, RNA in situ) PMID:14681479
- Jam2: (TS22, RNA in situ) PMID:14681479
- Hand1: (TS22, RNA in situ) PMID:14681479; (TS21, RNA in situ) PMID:7649392; 1 more
- Slc22a17: (TS22, RNA in situ) PMID:14681479
- Adh7: (TS22, RNA in situ) PMID:14681479
- Kit: (TS22, RNA in situ) PMID:14681479
- Ndufb9: (TS22, RNA in situ) PMID:14681479
- Dusp16: (TS22, RNA in situ) PMID:14681479
- Shh: (TS22, RNA in situ) PMID:14681479
- Mki67 (antigen identified by monoclonal antibody Ki 67): (TS22, RNA in situ) PMID:14681479
- Pdk1: (TS22, RNA in situ) PMID:14681479
- Ccnd2: (TS22, RNA in situ) PMID:14681479
- Gpx2: (TS22, RNA in situ) PMID:14681479
- Sox11: (TS22, RNA in situ) PMID:14681479
- Nanp: (TS22, RNA in situ) PMID:14681479
- Nsd2: (TS22, RNA in situ) PMID:14681479

Structure: gland
Identifier: EMAPA:18425
Parent terms: is a organ
Child terms with annotated genes: oral region gland (2794); diencephalon gland (46); integumental system gland (1082); hemolymphoid system gland (4208); gut gland (3803); male accessory gland (1256); exocrine gland (3694); eye gland (410); endocrine gland (4163); serous gland (1)
